Factor: MAZ (MYC associated zinc finger protein)
Species: Homo sapiens
Database: ChIP-Atlas target genes
Method: ChIP-seq peaks within 1 kb of the transcription start site, averaged over public experiments; at most 1,000 genes are listed

Genes ranked by mean peak score (1000):
RANBP6, RPL6, PTPN11, RARS1, CELF1, FBXW7, DHX40, CSNK2A1, TRNAU1AP, ACTR3, BCL2L2-PABPN1, BCL2L2, LINS1, ASB7, ST3GAL2, TRAPPC9, RAB1A, KMT2A, NCOA4, PRDX1, LRATD2, MTF1, SIRT6, ANKRD24, NRAS,
AHCYL1, ADPGK, CNEP1R1, LEMD2, TGIF2, ZC3H3, CALR, CCDC86, NOXA1, USP32, EXT1, SLC24A1, INTS14, DRAP1, C11orf68, MFN2, DPY19L4, HTR5A, COTL1, MITF, TADA1, GCDH, PABIR1, VPS28, NDUFV2,
SUGCT, MPLKIP, CBX8, BANP, LRRC47, SARNP, ORMDL2, DCP1B, NUCKS1, MAPK1IP1L, ZNF706, SIK2, CCDC88A, HSPE1-MOB4, HSPE1, HSPD1, HDGF, HEXA, APPBP2, CIZ1, TRIM33, ZMPSTE24, NFKB2, VIRMA, KPNB1,
GSPT1, SRPRA, BRD3OS, CCDC83, RBX1, DNM1, RHOT2, NPM1, BCORL1, MED9, BZW1, PELP1, DDX23, YBEY, MCM3AP, HEXD, TGIF2-RAB5IF, C1D, TPK1, DRC8, MAZ, COIL, THAP7, POU2F1, LARP1,
POLR3H, FOXN2, ATXN1L, MARCHF7, JADE1, NSFL1C, TNRC6A, ETF1, RCAN1, CALCOCO1, ZBTB2, SCAMP4, ADAT3, EIF2D, ZFAND3, RNF43, SP2, ARHGEF1, MTRNR2L2, SCAF11, NCDN, KIAA0319L, PHF23, VPS26A, RNF44,
G2E3, CTNNB1, SPACA9, AK8, ZNF740, CSAD, TFRC, SRSF2, MFSD11, PIAS4, SOCS5, MTF2, KLHL32, STARD4, SLC25A39, TCF3, NDUFAF4, SETD1A, CCNT2, CYLD, TBCEL-TECTA, TBCEL, AFF4, TRIM39, PUM2,
LBR, FAF2, ISCU, UBE2Q1, PIGU, RET, HSPA8, WNT2B, CUL3, MLLT1, FAM8A1, SRCAP, LOC730183, ESYT2, WIZ, SEPTIN7, RPP21, MEMO1, UTP18, MBTD1, GTF2IRD2B, DNAJB12, DPH1, GGNBP2, LRFN4,
SSBP2, WHR1, DXO, BICRA, LRRC37A3, NAMPT, INKA2, DDX20, MRPL44, RAB11A, TMEM198, CHPF, ABHD17A, PIK3R3, CDK4, AURKAIP1, CTDSPL2, TSC22D4, THRAP3, ZNF768, ATG10, RANGAP1, UBE2L3, ZNF318, CALM2,
GORASP2, IBA57, GOLGA1, SETX, SIL1, ZNF367, DICER1, BRWD1, IRF2BPL, LIG4, SFPQ, NPAS4, PINX1, EXOC2, ETS2, KLHL12, HEXIM1, TOR1AIP1, INTS9, HMBOX1, ABHD13, BHLHE40, GPR108, POLR2J3, TMEM245,
SMIM8, GNE, ZNF384, PLD3, C19orf47, JOSD2, LMBRD1, DMTF1, FZD1, ZBTB43, ANKRD12, PSRC1, PPAN-P2RY11, PPAN, YWHAQ, CA11, THAP12, GVQW3, NBN, LDHA, FBXW5, C8G, TAF6L, HACE1, CCNI,
SECISBP2L, EGLN2, ITPKC, COQ8B, KEAP1, ZNF668, BTBD1, METTL9, ZBTB4, POLR2A, KDM4B, PCBP2, RAB8A, SURF6, TRIM62, PGRMC2, ZBTB37, ERLIN2, RPGRIP1L, FTO, OSBPL9, PPP5D1P, CALM3, CD164, EDC4,
WAC, PHIP, PTGR2, SPG21, PRKAR2B, NRSN2, MTRNR2L8, VPS37A, CNOT7, RALA, LRCH4, FBXO24, DDX1, MAF1, EEF1A1, TBC1D13, QSOX1, UBE2D1, DBI, C2orf76, ZNF646, COMMD4, KLF10, SVIL, PPP2R5B,
CPSF6, CYRIB, CAPNS1, PRRC2A, BCL3, ABI2, SUMO2, SMAD5, ZBTB24, TMEM222, PIP4K2B, C6orf89, LRP6, ANKRD36C, USP34, HNRNPD, NAPA, PANK3, PPIB, ACTB, HBS1L, TJP3, TRIM56, GABBR1, ABCB10,
COX5A, PPIL4, LAP3, HNRNPUL1, KLHL27, TPR, STK25, ODR4, RARS2, ORC3, MRPL40, HIRA, TAF9, RAD17, AK6, LDAH, TRIM37, TMEM94, GPATCH1, FOXO6, PPP3R1, FASTK, PPA1, SENP2, ZNF524,
SERF1B, SERF1A, FIZ1, YARS1, S100PBP, TMEM208, FBXL9P, TLN1, CREB3, ZDHHC5, PRKN, PACRG, ZBTB40, VCL, USP45, UBR5, TRIP12, SNAP29, PI4KA, FBXO36, USP8, NF2, DDX59, SPRED2, FAM3C,
LATS2, SZRD1, MFAP3L, SPAST, REV3L, BUD13, GPAT4, SLC39A13, SNX30, CAMKK1, APLP2, PTK6, TRIB1, WDTC1, TRAF4, PTTG1IP, TPT1, CDC50A, DYRK1A, SIRT1, SPPL3, TRMT1L, SWT1, C7orf25, TRIAP1,
B3GALNT2, EFCAB14, SF3A1, CCDC157, ATXN7L2, CHD8, ZNF180, OGDH, ITPR1, TMEM126B, DLG2, EPB41L2, ATAD2B, WASHC5, REEP5, PGM2L1, NSMCE2, EPN1, PIK3CA, KAT2B, METTL1, EEF1AKMT3, ARRB2, MRNIP, SPOP,
TRMT2A, TMCO6, RANBP1, GLCCI1, TAP1, PSMB9, ANKRD28, SERTAD3, TMPPE, GLB1, ENTPD6, USP30, URB2, TAF5L, SLC35B2, WDR43, PTPN4, ZNF805, LRP12, METTL21A, FBXW2, HCFC2, GLT8D2, SVBP, ERMAP,
KMT2D, ARID1A, CD55, XKR7, NOTCH2NLC, AZIN1, TCAF1, BIRC6, SYNCRIP, PDCD6, INO80, AFTPH, SH2B1, TMEM38A, SMIM7, FSD1L, EIF1AD, BANF1, NSG2, ATXN3, PKNOX1, MPRIP, POMP, MARCHF8, MAPT,
NCOA2, EP300, DDB2, TMCC2, KIAA0513, EPC2, NUP85, UBE2Z, HNRNPLL, H3-3B, ZC3H4, NUTF2, CENPT, SLC12A4, RABGAP1L, GPD1L, RBFOX2, PCF11, ELMOD2, CIPC, TTC3, PIGP, CCDC61, JARID2, SRPK1,
SBNO1, NOC4L, DDX51, MAP3K3, GTF3C2, IRF2, PRR19, PAFAH1B3, NCOA6, H6PD, SP1, ZNF425, ZNF398, IST1, MEF2D, SEC62, RBMXL1, KYAT3, PRKRA, PJVK, OGA, STX16, ZBTB45, ELOF1, MBD2,
FNIP1, PRICKLE4, FRS3, PHACTR4, RWDD3, CDS1, RUFY3, RABEP1, NRL, CDC73, TNKS, MED13, ZHX3, ERBB3, ZNFX1, MTHFD1L, HPS1, FBXO11, ARHGEF12, JMJD1C, EGR1, BTBD9, ANKRD36, CLUH, VPS26C,
ZNF787, ZNF76, GNAS, ATXN2L, ATF7-NPFF, ATF7, SDHC, TOX4, RAB2B, CSRNP1, UBC, GABARAPL1, KRAS, MBIP, DDI2, HEBP2, SYT7, IQSEC3, ZCCHC4, PLA2G15, KIAA0232, PSMG4, FCHSD2, SLC9B1, NOP16,
HIGD2A, ZNF56P, HIPK1, ELP1, ADD1, ABITRAM, FER, FAM222B, RAB5A, EFHB, KLHL7, C2CD5, ATP2B1, WDR55, CLTC, BCL2L1, RIC8A, BET1L, BRPF1, SPAG16, POU2F2, AP1S1, MIGA1, SMG7, TSKU,
TLCD1, NUP155, UBAP2L, LTAP1, DTD2, EFEMP2, TUFM, STMP1, NCOA5, BACH1, SEC13, ST3GAL5, NDST2, SLC39A7, RXRB, ITGB1BP1, CPSF3, RCE1, DNAJB2, MGRN1, PSMD2, HDAC5, GINS4, NFE2L2, EXOG,
PHLPP1, TMEM41A, FOXP4, THADA, POLK, MEPCE, CERT1, SPRED1, GAA, RAD23B, LARS2, ALAD, TMEM219, LRWD1, ALKBH4, ZNF579, GALNT10, MAPKAP1, TENT4A, ATXN2, LIMK2, UBA52, EEF1G, ZNF846, ZFAND6,
GPBP1, GFI1B, TMEM14C, EIF1, DSTYK, DIAPH1, UBL3, UBE2N, VSIR, DHDDS, SNAPIN, VDAC2, SCAF8, CCAR2, ZCWPW1, DPH5, ZNF652, TOM1L2, DRC3, LUC7L2, ABCF2, ZC3H18, EIF4ENIF1, PBX2, P4HA1,
TUT7, KDM3A, KPNA2, CC2D1B, ARHGAP5, FKBP4, SERP1, EIF2A, ZDHHC12, STRN, DCAF11, SLC38A2, SLC25A16, SARAF, OSBPL3, UBE2B, CDKL3, FRS2, SUPT3H, FAM110A, DCLRE1B, AP4B1, AGO1, NFYC, KMT2C,
ETV3, CSNK1G1, SEC22C, PPP2CA, BTRC, SGK3, C8orf76, ZNF407, FBXO31, ANAPC4, PRPF40A, ARL6IP6, UAP1, TBC1D5, ZNF277, TMEM69, GPBP1L1, DOCK4, LHFPL5, DYRK3, ACAP2, CHD1L, HPCA, IFRD2, BNIP1,
CLP1, PIAS3, DCAF10, TSC1, FAM149B1, ECD, AFG3L2, ZNF217, ATRIP, CREBRF, RMDN2, PRRC2B, GFOD2, NOTCH2NLA, TMEM65, WDR11, OSBPL6, PGD, ZNF143, USP35, KCTD21, FAM234A, SNU13, WDR74, WDFY2,
TBC1D14, GPATCH8, UBR4, XRCC2, KIF14, YWHAB, KLLN, YWHAZ, DCAF7, RRAGC, API5, RAB5B, KIF16B, PNPLA8, SNUPN, C2, SPRYD7, RNF139, CELSR3, POLR3E, DNAJC2, PDP1, SDE2, PCM1, CAPZA2,
MRPS23, TUBG1, RETREG3, NDUFS3, KBTBD4, CAND1, TXNIP, ZNF341, CHMP4B, CTNNA1, FAM193A, ERBIN, GPN3, FAM216A, SNX15, CNOT10, PTP4A2, PPP1R21, MAPK1, COX8A, SETD5, RALY, SLC68A1, SMARCD2, SLC33A1,
GDI2, TAOK2, PMEPA1, EMP3, OTUB1, SP3, SMPD1, AP2A1, MZT2A, PDE8A, TGIF1, ADGRL1, ZNF786, PDE4A, PRKAR1B, USF3, C1orf53, SLC44A1, PICALM, RER1, MORN1, AEBP2, UBE2S, RFX3, ACBD6,
RASSF2, EHD1, ADRB2, SHISA5, LOC100287896, LIPT2, TFCP2, PODNL1, DCAF15, BRAF, CBL, HEY1, DENND1A, ZMIZ2, PPARGC1B, INTS12, GSTCD, HSP90B1, MSI2, PAK2, TIGAR, EHMT2, VPS9D1, GPSM3, PCBD2,
ACTN1, PDK1, DNAAF2, TOB2, IKZF5, ACADSB, PPM1D, DR1, RUNDC3A, MECR, FAM53C, CDC25C, TRIP6, ABI1, DHX9, PLEKHF2, SFSWAP, RNF19A, JOSD1, UBE2D3, YWHAG, UBN1, GLYR1, INO80C, ZNF664-RFLNA,
ZNF664, EDC3, CCDC92, PHF1, COPS7A, RPL24, NUF2, ANXA11, LRRC59, KCTD2, ATP5PD, MTHFR, OPA3, THUMPD3, SEZ6, RABGEF1, ANGEL1, HHIPL1, FBXL19, CCDC85C, PDHX, APIP, TMEM186, PMM2, IGF2R,
DBNL, MTRES1, STARD9, MPC2, DCAF6, ANKRD40, SF3B5, CTDP1, PLCH1, ADAM17, HS1BP3, SEC14L1, FOXD2, C11orf24, CAPN1, TMEM127, CIAO1, CARMIL1, PHF13, CZIB, MINK1, UPF2, AHCYL2, ZNF558, ATP6V1F,
NAF1, GLI4, GSDMD, ORC4, MBD5, OSBPL7, RAC1, TUBB2A, MCUR1, IMPA2, HGS, ARL16, VPS37C, PDCL3, RPL26, ZYX, HIBADH, NPHP1, RPS19, FAM20B, ARPP19, CBX6, RCOR3, LLGL2, RGPD2,
RGPD1, KDM2A, PHF3, WASHC2C, NUBP1, MATCAP2, CGRRF1, CAB39, RPL37, RAB24, PRELID1, NKTR, ELF2, MLLT10, C1orf159, LAMTOR2, SOD2, UBQLN4, ZNF800, SLX9, CFAP410, NFAT5, FAM227B, DTWD1, STAT1,
PFKM, MNT, PKN2, DBP, KLHL17, HSD3B7, PDS5B, MED23, IMP3, ZNF639, TSEN54, RRP1, CASKIN2, EEF2K, UBFD1, NAA40, EARS2, CLK3, PHF19, ZFAND2B, PBRM1, GNL3, DRAM1, C1GALT1C1, STRADA
